# nephronophthisis 20

Organism: Rattus norvegicus
Source: Rat Genome Database disease ontology annotations
Evidence codes: ISO sequence orthology

A nephronophthisis that has material basis in homozygous or compound heterozygous mutation in the MAPKBP1 gene on chromosome 15q15.

Genes annotated directly (1):
- Mapkbp1 (mitogen activated protein kinase binding protein 1): ISO from OMIM; ISO from ClinVar PMID:25741868

Identifier: DOID:0111127
Synonyms: MAPKBP1-RELATED CONDITION; NPHP20
Parent terms: is a nephronophthisis
